Compound: RO 20-1724
Species: Homo sapiens
Database: DSigDB
Evidence: text mining of abstracts

Genes named with it (2):
- PDE4A (phosphodiesterase 4A): PMID 20082613, 21509503, 21509503, 22571785, 22713909, 19853596
- DDR2 (discoidin domain receptor tyrosine kinase 2): PMID 20082613, 22713909, 20970829, 22901823, 23831390
